histone H3K27ac reader activity
Mus musculus, Gene Ontology annotations

A histone reader that recognizes a histone H3 acetylated at lysine 27.

Identifier: GO:0140119
Parent terms: is a histone H3 reader activity
Aspect: molecular function
Evidence codes: IEA electronic annotation; ISO sequence orthology; ISS sequence or structural similarity

Genes annotated directly (3):
- Brd4 (bromodomain containing 4): enables, ISO
- Mllt3 (myeloid/lymphoid or mixed-lineage leukemia; translocated to, 3): enables, IEA
- Yeats4 (YEATS domain containing 4): enables, ISS; IEA; ISO
